PMC3603396 F3
Homo sapiens, Enrichr library PFOCR Pathways 2023

Study: PMC3603396
Set type: genes read from a pathway figure of a published paper
Resource: https://pfocr.wikipathways.org/

Genes (15):
ALDOC, ASNS, CAD, FARS2, GAL, GDA, HAL, HARS1, MPI, PGAP1, RAN, SARDH, SELE, TH, WARS1
